Organism: Homo sapiens
Source: Enrichr library Rummagene transcription factors
Set type: gene sets mined from supplementary tables of open-access papers
Resource: https://rummagene.com/

Genes (725):
A1BG, A2M, ABCC2, ABCD3, ABCE1, ABLIM3, ACAT1, ACAT2, ACER1, ACSL3, ACTR10, ACTR1A, ADAR, ADH7, AGO1, AGO2, AGT, AHCY, AHDC1, AHSG, AIFM1, AIMP1, AKAP8L, AKR1A1, AKR1B10,
AKR1B15, ALDH2, ALDH9A1, ALOX12B, ALYREF, ANKHD1, ANKHD1-EIF4EBP3, ANKRD17, ANKRD26, ANXA1, ANXA4, ANXA5, ANXA7, ANXA8, ANXA8L1, ANXA9, AP2M1, APOA1, APOA4, ARHGAP21, ARHGAP26, ARHGDIA, ARHGEF40, ASPH, ASPRV1,
ATAD3A, ATAD3B, ATAD3C, ATP5F1B, ATP5F1C, ATP5MK, ATP6V1A, ATP6V1B1, ATP6V1B2, ATP6V1E1, ATP6V1H, ATXN3, AZGP1, BAG2, BCAS2, BCDIN3D, BDH1, BLVRB, BRSK1, BTNL2, C2CD3, C3, C4A, C4B, C4B_2,
C5, CANX, CAP1, CAPG, CAPN1, CAT, CBR1, CCDC170, CCDC85B, CCDC9B, CCN2, CCNK, CCS, CCT2, CCT3, CCT4, CCT5, CCT6A, CCT7, CCT8, CDC42BPA, CELSR1, CEP170, CEPT1, CFB,
CHD3, CHPF, CHRNB2, CHTOP, CIT, CKAP2, CKAP2L, CKAP4, CKAP5, CKB, CKMT1A, CKMT1B, CLIC1, CLU, CMPK1, CMSS1, CNOT1, CNTLN, COL11A1, COL13A1, COL8A1, COMP, COPE, CP, CPLANE1,
CPSF4, CRABP2, CRYAB, CSNK1A1, CTNNB1, CUX1, CWC25, CYTH1, DAP3, DARS1, DCTN2, DDAH2, DDOST, DDX18, DDX21, DDX27, DDX28, DDX39A, DDX56, DGCR8, DHX57, DIMT1, DLG5, DLST, DMKN,
DNAJA1, DNAJA2, DNAJB6, DNAJC13, DNAJC16, DNAJC9, DOCK7, DPM1, DSC2, DSC3, DSG3, DUSP14, ECM1, EEF1B2, EEF1G, EEF2, EFCAB7, EHD4, EIF2AK2, EIF2B4, EIF2S3, EIF2S3B, EIF3F, EIF3L, EIF4A1,
EIF4A3, EIF4E1B, EIF4G3, EIF5B, EIF6, ELOA, ELOVL1, EMG1, EML2, ENDOD1, ENO1, EPHA7, EPM2AIP1, EPRS1, EPS8L1, ERAL1, ESYT2, EVPL, EXD2, EXOSC10, EXOSC5, EXOSC6, EXOSC7, EXOSC9, EZR,
FABP5, FABP5P3, FADS2, FARSA, FASTK, FBL, FEN1, FGA, FGB, FGG, FKBP4, FLAD1, FRAT2, FRMD4A, FUBP3, FYN, G6PD, GALC, GALE, GAPDHS, GAS2L3, GBE1, GCN1, GDI1, GDI2,
GFUS, GGH, GJA1, GLIPR1, GLOD4, GLRX, GNAI3, GNAZ, GNL3, GNPTAB, GPI, GRSF1, GSTP1, GTF3C1, GTF3C5, GTPBP4, H1-10, H2AC4, H2AC8, HAL, HARS1, HBA1, HBA2, HDAC1, HEATR1,
HELZ, HELZ2, HIP1R, HJURP, HK1, HMOX1, HNRNPA0, HNRNPA3, HNRNPF, HNRNPH2, HNRNPK, HNRNPL, HNRNPUL2, HPRT1, HPX, HSD17B12, HSPD1, IDE, IDH1, IL1RN, IL36G, IMP3, IMPA2, IQCE, IQGAP1,
ITCH, ITGB4, ITIH1, ITIH4, ITPR2, ITPRID2, JCHAIN, JPH2, KARS1, KCNH8, KCTD1, KCTD15, KCTD21, KHDRBS1, KIAA1217, KIAA1671, KIDINS220, KIF14, KIF2A, KLHL22, KNSTRN, KRR1, KRT13, KRT5, KRT8,
KSR2, LAMA3, LARP7, LBP, LCP1, LDHA, LDHB, LEMD2, LGALSL, LHX9, LIG3, LMNB1, LMNB2, LOXL1, LRRC17, LSAMP, LSM12, LSM14A, LSM14B, LTV1, LUM, LYAR, LZTS1, LZTS2, MAB21L4,
MACO1, MAGED1, MAP1A, MAP3K13, MARF1, MARK1, MARK2, MARK3, MAST2, MDH1, MDH2, MED13L, MEF2A, MEF2C, MEST, MEX3C, MEX3D, MFAP4, MFGE8, MITD1, MLLT1, MOGS, MRPL11, MRPL15, MRPL19,
MRPL2, MRPL23, MRPL24, MRPL28, MRPL4, MRPL41, MRPL49, MRPL54, MRPL9, MRPS16, MRPS18B, MRPS2, MRPS22, MRPS23, MRPS26, MRPS27, MRPS28, MRPS34, MRPS7, MRPS9, MSANTD4, MSMO1, MSN, MTAP, MTCL2,
MTPAP, MTX2, MYH14, MYO9A, MYO9B, NAGK, NAP1L1, NAPA, NAV2, NAV3, NCBP2, NCBP2L, NCCRP1, NDUFS3, NEU2, NF2, NFIX, NIN, NKRF, NMNAT1, NOC4L, NOL11, NOM1, NOP16, NOP2,
NOP56, NOP58, NPEPPS, NQO1, NRDC, NSF, NT5C3A, NUB1, NUBP2, NUDT16L1, NUMB, NUSAP1, OASL, OLA1, OXCT1, P4HA1, P4HA2, P4HB, PABPC4L, PABPN1, PARK7, PARL, PARP4, PBX4, PCMT1,
PCNT, PCNX3, PDCD11, PDE4D, PDIA3, PEBP1, PES1, PFKFB1, PFKL, PGAP3, PGD, PGK1, PGLS, PGM2, PHAX, PHGDH, PI4KA, PKP3, PKP4, PLCD1, PLCH1, PLEKHG3, PLEKHH3, PLP2, PLS1,
PLS3, PMVK, PNO1, PNP, POF1B, POLM, PPFIBP2, PPIA, PPL, PPP1R12C, PPP1R13L, PPT1, PRDX2, PRDX6, PREP, PRICKLE2, PRKCD, PRKRA, PRPF19, PRPF8, PRR11, PRR14, PRRC1, PRRC2B, PRSS12,
PRSS23, PSIP1, PSMA1, PSMA4, PSMA5, PSMA6, PSMA7, PSMA8, PSMB1, PSMB3, PSMB4, PSMC2, PSMC3, PSMC5, PSMC6, PSMD11, PSMD12, PSMD2, PSMD3, PSMD7, PTBP2, PTBP3, PTCD1, PTPRF, PUF60,
PWP1, PYM1, QDPR, QKI, QSOX1, RAB10, RAB11A, RAB1A, RAB25, RAB27B, RAB39A, RAB5A, RAB6A, RAB6C, RAB6D, RAB7A, RAB8A, RAC1, RACK1, RALY, RAN, RARS1, RBFOX1, RBFOX2, RBM5,
RBM7, RBMS1, RBMS2, RFC2, RFC4, RFC5, RGS17, RHOA, RHOT1, RNH1, RPA1, RPA2, RPA3, RPL13A, RPL15, RPL19, RPL34, RPL36, RPL5, RPL6, RPL7L1, RPN1, RPS15, RPS17, RPS21,
RPS27A, RPS4X, RPSA, RPSA2, RRP1, RRP9, RSL1D1, RSPH10B, RSPH10B2, RSPO2, RTCB, RTN4, RUNX2, RYR1, S100A16, SART3, SCEL, SDAD1, SDCBP, SEC23A, SEMA3B, SEMA3C, SEMG1, SEMG2, SEPTIN7,
SEPTIN8, SERBP1, SERPINA1, SERPINA12, SERPINB12, SERPINB13, SERPINB2, SERPINB5, SERPINB7, SERPINB8, SERPINC1, SERPINE1, SERPINF1, SFN, SH3BGRL2, SHFL, SHISA6, SIPA1L1, SIPA1L2, SIPA1L3, SLAIN2, SLC25A1, SLC25A10, SLC25A11, SLC25A12,
SLC2A1, SNAP23, SNRPA1, SNRPB, SNRPB2, SNRPD2, SNX18, SOX1, SOX14, SOX2, SOX21, SPATS2, SPATS2L, SPINK5, SPTB, SPTBN2, SQSTM1, SRP14, SRPK1, SRPK2, SRSF9, SSB, SSX2IP, ST7, ST7L,
STAU1, STAU2, STIP1, STOM, STRAP, STT3B, SUMO2, SUN2, SUPV3L1, TACSTD2, TAF15, TAGLN2, TALDO1, TARBP2, TARDBP, TBL2, TBL3, TCP1, TECR, TEKT1, TF, TFAM, TFIP11, TGFB1, TGM5,
TKT, TMED10, TMEM109, TNRC6A, TNS4, TOLLIP, TOM1, TOR4A, TPI1, TPMT, TPT1, TPT1P8, TRA2B, TRAP1, TREX2, TRIM26, TRIM29, TRIM56, TRIOBP, TRIP12, TRMT1L, TRMT61A, TSLIG3A, TTC3, TTR,
TUBA1B, TUBA4A, TUT7, TWNK, TYMP, UBA1, UBTF, UBXN7, UCHL3, UGP2, ULBP1, ULBP2, ULBP3, UPF3B, USP44, USP7, UTP15, UTP18, UTP3, UTP6, VAPB, VAT1, VPS35, VRK3, WDR1,
WDR27, WDR36, WDR46, WDR82, WRN, XPNPEP3, XRCC1, XRN1, YES1, YJU2B, YLPM1, YOD1, YTHDC2, YTHDF1, YTHDF2, YWHAE, YWHAG, ZC2HC1A, ZCCHC24, ZCCHC9, ZFR, ZNF169, ZNF185, ZNF267, ZNF638

Gene list: PMC8566473-41467 2021 26653 MOESM3 ESM.xlsx-SOX2 Interacting proteins-Gene Symbol SOX2
Study: PMC8566473
